Gene set: Adult Diffuse Large B-Cell Lymphoma
Species: Homo sapiens
Database: Harmonizome dataset DisGeNET Gene-Disease Associations
Link: https://www.disgenet.org/browser/0/1/0/C1332201
Set type: disease
Association: gene-disease associations curated from genetic association studies
Measurement: genetic association by data aggregation from genome-wide association and other genetic association studies

Genes (456):
MTHFR, SLAMF7, CCAR1, CFLAR, CCND3, DOCK2, P2RY12, HLA-B, IL21, HLA-C, SPG7, MYD88, MYC, ETS1, MRPL58, BYSL, PTPN6, KEAP1, NSD1, FHIT, VEGFA, CXCL10, LIG4, MST1R, EIF4G3,
SOCS3, SMUG1, PDK1, ELF3, CCND1, CIITA, FASN, MCAT, CCR8, NOTCH3, PRMT5, KMT2A, SYK, ISG20, SPP1, CD79B, BCL3, KDSR, PRKAG3, LGMN, CCND2, FLI1, BCL2L10, FOXO1, IL9,
AGO2, PIK3CG, PRDX6, BDNF, MTSS1, FCGR3A, BCLAF1, GBA1, CD28, B2M, LOC102724971, PRDM11, CRBN, FCGR2A, IL24, TP63, ITPR2, NR0B2, ACKR3, MTR, MSH3, LTA, FBP1, HIF1A, ERCC2,
TAP2, PCDH10, WTAP, S1PR1, NR4A3, PIM1, TNF, TP53, PARP9, DICER1, XBP1, ARHGEF7, CMA1, POLD1, FOXN3, ZAP70, CDK9, LAG3, GSTP1, PTGS2, MS4A1, JCHAIN, BRD2, PIK3CA, GABPA,
CKAP4, IL34, CD274, MCTS1, KLHL6, SERPINA9, CASR, IL6, RPE65, CXCL9, BACH2, NXT1, NEK2, NOTCH1, STAT3, VTCN1, COMMD1, ACTB, MBD2, S1PR2, MXI1, IL1A, TCL1A, GCSAM, CD58,
SLIT2, NCR2, RHOA, CREBBP, PIK3CD, SOCS1, IKZF1, CDH11, USP34, CDKN1C, CSF2, KMT2B, DUSP4, PDE4B, MUM1, PDPK1, MCL1, CD22, ZACN, ZC3H12D, GSTM1, ALDH1A1, ESR2, BCL2L2, SLC16A1,
KDM6B, PRAME, PLAGL1, PDCD1LG2, KMT2D, ZBTB17, SMAD1, CCNT1, RAD1, CD59, CCL13, TCL1B, IRF4, NFATC1, CD37, SLC22A2, CIB1, CASP1, CXCR4, RAD50, LMNA, RBL1, TNFAIP3, MSN, AMPD1,
HPGDS, TBC1D9, BCL2A1, CD27, MRPL28, JAK3, IL23A, NFKB1, EP300, GPX4, KDR, ALB, NKX2-1, BTK, IRAK1, FOXP1, TRA, FADD, HIC1, NOS1, CUL4B, WRN, AHR, HIP1R, NCAM1,
CD40, NRAS, FOXO4, PPA1, MME, F11R, PDLIM7, PSMB9, IL17A, TAT, PIK3CB, EML4, MIXL1, HSP90AA1, BCL2L2-PABPN1, HLA-DRB1, FABP7, MALT1, CD163, RUNX3, BUB1B, RTEL1, ASCC1, ABL2, RNF34,
DAPK1, IDH2, EPHX1, EBI3, SPN, TRIM13, NR1I3, IL2RA, NCOA1, ARNT, GLI1, ABCB1, CRP, PCNA, DDIT3, CD300A, MAP3K7, HGF, NUCLEOLIN, PLK1, NOS2, ANXA5, IL10RA, CTNNB1, JAK1,
E2F1, SLC7A4, ALK, BRAF, CCL5, UCHL1, CD79A, DNER, DOHH, BCL10, CASP3, FLT1, PICALM, EXOC2, CXCL12, NEDD8, BIRC3, DNMT1, ABCG2, TNFSF13B, KDM1A, RASGRP4, TNFRSF1B, BIRC5, KRT20,
PTEN, SLC16A3, RANGAP1, HDAC6, IL21R, CDK4, ELL3, TRB, ATM, MDM2, SMURF2, YY1, PIAS2, DTX3L, IKBKB, PARP14, MAP4, EZR, SUB1, KRAS, XRCC1, ABO, CYP17A1, HDAC9, CDK2,
BCL6, MLLT10, IL27, LOC102723407, IFNG, POU2F2, FAS, GMCL1, LEPR, UBR1, MAD2L2, CHRDL1, ADGRE5, TLX1, MUC1, LEF1, HDAC3, LAMP1, PTPRD, IL4, HAVCR2, BATF, ABCB6, STAT1, NTRK1,
MTDH, IL2, PHGDH, ETFA, TET2, SDC1, CASP9, CCL2, BTLA, IRAK4, H2AX, CARD11, CD70, IL10, FOXM1, ENO2, VIM, ARR3, IRF1, NAPRT, MAL, NPR2, SPOP, NBN, PMAIP1,
MZB1, CDS1, IRF8, IGH, IL17D, TNFSF10, NFE2L2, BTG1, HSPH1, HDAC4, CXCL13, AICDA, PTPRJ, TNFRSF6B, MYDGF, MET, PRDM1, RDX, RIPK1, MSI2, MDM4, SRM, CD109, TLE1, CSF1R,
PDCD1, FOXP3, SMO, NOTCH2, MAPK3, SLC16A4, CIB2, SLC8A1, CYP1A1, CDK1, LGALS1, CHEK2, IL31RA, REL, CDKN2A, VAV1, ETV6, BCR, SIRT1, TPM3, TNFRSF8, MPIG6B, ZEB1, ESR1, MXD1,
IGF1, NT5E, KDM2B, NR4A1, GSTT1, PER3, LGALS3, CCNE1, CES2, JAK2, DOCK8, EZH2, AKT1, KL, SPART, KLHDC8B, LAMC2, PRKAR1A, GATA2, BTRC, PTPRC, SIK2, CD38, IDH1, NLRP2,
CCL18, KIF2A, NR2C2, CD19, SPRR1A, MT-CO2, UVRAG, PRKAA2, AIP, GOT2, XPO1, LMO2, TSPAN33, CXADR, SPIB, MLH1, XCR1, MEF2B, MAD2L1, MGMT, PLCG2, CDK6, MTOR, D2HGDH, CDKN1B,
CDKN2B, TXN, CDKN1A, BCL7A, P2RY1, BCL2
